OVSAHO OVARY TenPx40
Homo sapiens, Enrichr library CCLE Proteomics 2020

Set type: proteins with high abundance in a cell line or tissue by mass spectrometry
Resource: https://portals.broadinstitute.org/ccle

Genes (1022):
LYRM4 VDAC3 GAR1 C8orf82 FBL GFM1 HNRNPR GATB NDC1 MRPL24 GANAB INTS1 COX7B CSGALNACT2 MICU2 PRICKLE3 ADNP MLLT1 ISCA1 THAP4 TEAD3 NCOA5 USP36 ZNF655 TBC1D17
MRPL57 MTCH1 CHID1 AK4 MRPL21 MYBBP1A BRIX1 MICOS13 MRPS2 MRPL17 TECR RAB3D ZNF687 MRPL58 SDR39U1 ZNF286B GTF3C2 LRRC8B KIN MTA2 PRSS1 NARS2 TFB2M DLG1 ATP5F1D
COA5 SAMM50 SUGP2 MRPS18A SLC26A2 ATF6 NDUFA13 MRPL18 ATPAF1 UQCC1 ZSCAN26 MRPL9 NDUFV3 SRCIN1 POM121 SEMA3F MDH2 COA4 NUP58 MRPS25 CCDC137 PARS2 GADD45GIP1 GPAM USP30
PTPRG UNG NDUFS2 LRWD1 XAB2 KIF20B KDM5D TRIT1 MTX1 FUNDC1 ABCB7 VARS2 MRPS6 NOTCH2 FLOT1 VASN GNL2 SENP3 DLG3 USP39 MMP7 KLK7 ZNF346 MRPL38 CHD4
SNRPE CLPX MRPL13 DDX50 DNTTIP1 H2BC14 PLPP3 MRPS7 RESF1 RAD51B CEBPG ARMC10 MECOM CDC5L IMMT BAZ1B SIN3A MED19 NDUFB9 MRPL55 CPSF1 DNAJC11 TMEM131 PAXBP1 TAF1
IGSF8 RCL1 IMP3 RBM15 CCNE1 ATP5PD NDUFS5 BAIAP2 TFDP2 ZNF593 TAF4 TARS2 ISG20L2 MED16 BDH1 NUP188 PRKCI CPS1 HACD2 ESYT1 TPP2 SMIM7 PTK7 PHF8 APMAP
CT45A5 NNT PMPCB VMA21 TMEM106C FIBP INA SFXN2 CHCHD1 TAF1B CRB2 MORF4L1 SRSF3 MFN1 C1D MECR SCML2 ZBED4 TMOD1 NGDN MRPL15 SLC6A11 ABHD16A ECT2 NKAP
SLC39A10 IQGAP2 NOP56 USP33 TMEM177 CENPN ZCCHC7 TRMT61B GPATCH2 RBMX TBC1D22B SNRPD3 CEBPZ TAF2 FASTKD1 ARHGEF17 YME1L1 NFS1 AAAS H1-10 HM13 LYRM7 HOXB7 TEAD2 MIEF1
ATP2B4 MTG1 MACROH2A2 GSTK1 ZNF749 PRELID1 MRPL30 MRPL44 TCTN3 SNRPB NDUFA6 MRPL22 GNL3L PRPF38B TBL2 RPUSD3 DDX21 SNRNP200 HNRNPLL SAP30L ATP5MG GTF3C4 PDCD11 TMEM209 CCDC102B
FBXO28 KIF21B PITRM1 RACGAP1 ERAL1 IL17RC PDK2 TUBAL3 PRPF19 FLYWCH1 RTN4R POMGNT1 MCUB TRAP1 MTIF3 ECHS1 GLDC NDUFB6 COX4I1 NSUN5 MCU SAP130 ATP1A1 APOO AQP5
GTPBP4 CCNY MYOM2 UGGT2 SAFB2 LAMA5 ZNF280C SEC22B TFAP2A GRAMD1A CNIH4 CLYBL HADHB NELL1 ZMPSTE24 TNS2 IGFBP2 SNRPB2 LRIG2 STAG1 H1-3 KCTD2 TCAIM GGT7 COX5B
JAKMIP1 ABHD11 XIRP1 THRAP3 USE1 IMP4 CDYL MEPCE HP1BP3 EPB41L5 NKRF CBX8 CHTOP CPSF7 SLC17A5 DHX33 DMAP1 MTF2 DDX54 BMS1 ALPL MBTPS2 ACADSB CHD5 NOC2L
MRPS12 HNRNPA0 H2BC11 RYR1 INTS4 KCNQ1 THOC5 GORAB PRKCSH SMIM1 LCLAT1 RBM45 CCDC59 ZNF512 ZHX1 RRP1 RRP9 THOC2 ZMYND11 ADAR RPS19BP1 COL9A2 NOL10 YTHDC1 INTS8
ALDH7A1 H4C1 ZBTB33 NUP160 RTBDN PPAN SIGMAR1 SHH H2AX DDX52 MECP2 BPTF PDIA5 MRPL32 NT5DC2 MRPS30 EP400P1 SYF2 PIP5K1A LAS1L WDR46 ZNF22 HS6ST1 MRPL10 PTGS2
UQCRFS1 DUSP11 TRRAP FAM76A USP6NL GTF2I BRD1 NOP58 ENTPD6 RAB22A ALDH5A1 CGNL1 UBE2J2 SRSF7 SLF2 MPDZ PREB RRP12 ECHDC3 PPOX NADK2 MTERF3 RNF2 HK1 MTR
RALY MAP3K1 NKTR ACADVL DDX31 NSG2 RPP38 LDB1 DNAJC19 ZBED5 MT-ND1 G6PC3 SSBP1 INTS7 NUDT6 MTA1 MICU1 RARS2 H2AZ2 ATP5MJ NIBAN3 MRPL23 LRCH2 MRPL19 TMCC2
HIP1 RRP1B BRD7 RAB11FIP2 KIAA1614 GFAP POLR2B MACROH2A1 ZFYVE27 RBM15B MOCS1 MPHOSPH8 TXN2 CARS2 ATP13A1 MRPL39 MTPAP PARD6G MRPL42 MACROD1 TAF1C KCTD1 MED23 NIPBL DDX46
FASTKD2 UIMC1 RAB34 KDM5B URB2 PCYOX1 PRDM16 RBMXL1 TRIM41 MAP7D2 TRAK1 HACL2 TEAD4 SUPV3L1 CBX4 HARS2 MRPS15 MED27 CLIC6 CCDC18 ATP5PB FARP1 MTRES1 PPP1R16A GTF2IRD1
NFIX NFXL1 RCC1 CABIN1 SNRPA CASK RBM34 H2AC18 CS SLC25A11 MRPL41 CISD1 ZNF836 SRSF5 FBN2 STX16 LDHD CHD1 CDK10 SPON1 PPP4R4 TADA1 CCDC71 TOP2B APH1A
PTPRS GPC6 SLC36A4 CNPY3 U2SURP MRPL35 UBAC2 TMEM164 NOP9 NOL6 PRDM2 LIG3 ILF3 MTFMT PARP1 FAM185A MRPS18B MGAT4B TWSG1 TTC14 GNAQ DGAT1 PLXDC2 SVEP1 SMARCA5
LAMA3 PPP1R10 MRPL33 PIGX SYDE1 ODR4 PCDH10 ILF2 MRPL4 HNRNPD RCOR3 POFUT4 TRIM58 TMEM205 TRPM7 SLC25A13 SDHAF3 PCCB MRPL45 MRPL54 RAB13 SLC25A5 CFAP20 PABPN1 ADGRL2
SYMPK WDR18 NUP93 MRPL2 UQCC2 CTNNBL1 CCNYL1 RANBP2 HRC SMARCD3 CNNM3 RBMXL2 APC CTR9 CPSF4 REST SMARCC2 SRSF2 MRPS23 ATRIP TFAM CENPB NOA1 NENF C2CD5
PPIF FAF2 MRPS26 MRPS18C STON2 MYSM1 PPP1R15A FH TXNRD2 PAK1IP1 SLC16A1 TLE2 NONO ATP5F1A TMCO1 SMU1 DHRS13 UTP25 EPC1 MTO1 WLS PHB2 BAZ2A SLC25A12 TOMM70
RPL14 KCNH1 BRD4 RAB4A ATP5F1B SMDT1 MRPL27 AHDC1 DDX27 SUPT5H TTC17 DHX35 GLE1 FTSJ3 MBLAC2 ESYT2 SOD3 MPP3 AGAP3 DKC1 PRPF6 NDUFAF5 PDHA1 MTHFD1L H3-3A
ARGLU1 KIF26A HS3ST1 ZNF800 HNRNPM ZFC3H1 FIS1 SRSF1 SMARCA1 USP28 HSPA9 ZMAT5 MRPL37 TWNK OGFOD3 NMNAT1 ZNF638 NOTCH3 HSD17B10 BLTP2 PLXNB1 TRIM37 CPT2 FITM2 NDUFB7
ARHGAP39 AARS2 TIMM50 NIPSNAP1 FBLL1 NIFK PEX16 ALKBH7 PIGN MEN1 MRPS5 CHERP TMPPE KRR1 MOGS CYP11A1 CNKSR3 TRA2B XPR1 PRPF8 ABCC4 NUP133 DDX17 ZNF580 RPF1
SCFD2 RBM25 ZFP64 PIGM NBAS WARS2 SCCPDH ZNF121 ATP5F1E CEND1 FILIP1 KIF20A TMLHE CDC7 MLLT3 CRNKL1 SUDS3 PLCD3 CSTF3 ING1 UTP11 POLG SRSF8 BEND3 OGDHL
MRPL47 KIF23 ICAM5 AQR SPG7 PIEZO1 MRPL28 NDUFA9 MTCH2 PBRM1 FCF1 NVL RAB24 TOP1 UTP4 POLRMT NOC3L VDAC1 KBTBD2 PDHB GLYR1 ZNF512B PTGS1 ORC3 PRAF2
WFDC2 EP400 SENP2 ARID5B WDR33 FKBP8 AURKAIP1 TMEM223 MRPL51 KRI1 ATP1A4 GPHRB LSM10 FBXO38 MED14 ATAD1 LEMD2 EBNA1BP2 NDUFS3 PARL ALG6 MRPS21 SLC30A9 SMARCB1 RBMXL3
PRPF3 INTS12 UBTF VDAC2 PHF6 BAK1 LRP1B BRPF1 RBM10 NOS1AP DDX18 AIFM1 NMNAT3 TRMT10C NUP85 PLRG1 DPM1 FASTKD3 MCM3AP GHITM DHX9 EFHD1 BCLAF3 SACM1L MRPL20
FAM120C ANGEL2 NUP98 EXD2 FOLR1 MRPS35 STOML2 MNS1 CFB NDUFAF1 GCDH SMARCA4 RNF40 LSM11 GLUD1 VIRMA SRSF4 HLA-DQB2 OSBPL1A ZMYM4 KDM2A BRWD1 ZNF513 TOE1 ABCB10
ARID2 MTG2 RBM22 ABCB8 ITPRIP SENP5 DPY19L3 ACO2 MSI1 POGZ H2AC21 SNRPD2 ZSCAN21 CEP15 SMC1A NSUN4 ECH1 H3C1 PTDSS1 MMUT NDUFB10 ATR LYPD6B NUP205 CFAP36
TMEM161A MTERF4 OSGEPL1 ATP5ME FGFRL1 STAC PHIP MTIF2 BUD31 DAP3 EFNA5 COX6B1 LARS2 SLIRP TASOR APC2 GTF3C1 MAP3K2 CMC1 SLC25A10 PCLO ME3 NOL9 CEP192 TCEA2
MUL1 MRPL3 IGFN1 CDK5RAP1 EFNB2 GLUD2 PLAG1 DAXX UBALD2 H2BC1 LAMB2 TREM1 CCNL1 ACSF2 MRPS9 FYTTD1 MRPS16 AFMID AFG3L2 CPSF3 RSBN1 MCCC1 ACAT1 CHCHD3 ABRAXAS1
MT-ND3 PALM THNSL1 TOP3A STX10 AHCTF1 GLIPR2 DDX10 MACO1 MED24 BCL7C NUDT19 PCCA LMNB1 PDSS1 ACBD4 LMAN2 PTPN13 EARS2 ZRANB2 GK AKAP17A MRPL11 COL6A5 ATP5F1C
GCAT SF3B6 POLR2A NOM1 ALX1 ALYREF RCC1L PGK2 ZMYM3 CIBAR1 C1orf226 GATAD1 MRPL1 PLD2 ALDH18A1 PRP4K FKBP2 MSRB2 NUP155 ZNHIT1 SF3B1 PIGU PDK3 KDM6A ZC3H10
MFN2 XPC BCAM INPP5E UTP15 MED26 MRPL16 LRPPRC RBM28 INTS10 TRUB2 NCAM1 ALPK1 ZCCHC17 SGPL1 DARS2 LIN7C MRPL14 MAMLD1 FABP3 METTL17 ELL RLF HEATR1 TCERG1
RNPS1 COL18A1 TFIP11 SSBP3 ATP2B1 CD81 MED17 RNPC3 POFUT1 TRIM24 LRPAP1 DNAJA3 DBT SLIT2 PRR3 SST ECI2 HSD17B4 ACAD9 CLIC5 B9D1 ORC1 MRPL12 ATP5PO USP12
WDR43 CDC73 RNF139 DGLUCY INTS2 PHKA2 ZFP3 HK3 NR2F6 MPP7 MPV17 FAM162A GET1 DROSHA NXF1 DHTKD1 TMEM120A NTHL1 MIOS SIN3B GNPAT CHPT1 SDHB PUF60 IARS2
NOL12 MIPEP MRPS33 ZNF217 DPM3 MARCHF5 TOPBP1 LMO4 PPP1R12B FASTKD5 RRP8 NOP16 YARS2 ATP5MF-PTCD1 RBM39 NUP107 MLF1 RTN4RL2 DLD AGK SRP14 TTF1 MGST3 EXOSC7 LARP7
COX7A2 MXRA7 GAA ZFR ZNF146 DPEP3 GTPBP10 NDUFB3 HTRA2 HEMK1 RPF2 ZNF566 NOL4 PLOD3 ZNF691 EPHB4 EBF1 MGA WDR48 RAPGEF2 SLC25A19 ZFHX4
